Organism: Mus musculus
Source: miEAA, miRTarBase mature

microRNAs (1):
mmu-miR-340-5p

microRNA set: Tmem240
